Organism: Mus musculus (genes given as human orthologs)
Source: Harmonizome dataset MPO Gene-Phenotype Associations
Set type: phenotype
Association: gene-phenotype associations from phenotyping studies of knockout mice
Measurement: association by various assays depending on phenotype

Genes (12):
- ABCA1 (ATP binding cassette subfamily A member 1)
- AIRE (autoimmune regulator)
- EPHA1 (EPH receptor A1)
- GATA5 (GATA binding protein 5)
- HTR3A (5-hydroxytryptamine receptor 3A)
- IDO1 (indoleamine 2,3-dioxygenase 1)
- KIF1C (kinesin family member 1C)
- LHCGR (luteinizing hormone/choriogonadotropin receptor)
- MFGE8 (milk fat globule EGF and factor V/VIII domain containing)
- PGR (progesterone receptor)
- RELB (RELB proto-oncogene, NF-kB subunit)
- TP63 (tumor protein p63)

Gene set: reproductive system inflammation
local accumulation of fluid, plasma proteins, and leukocytes in any of the reproductive organs (Mammalian Phenotype Ontology, MP_0002254)
Link: http://www.informatics.jax.org/searches/Phat.cgi?id=MP:0002254
